Organism: Homo sapiens
Source: Enrichr library PFOCR Pathways 2023
Set type: genes read from a pathway figure of a published paper
Resource: https://pfocr.wikipathways.org/

Genes (12):
CD14, CD4, CPO, CTSK, FADD, IRAK4, LBP, MAK, RAC1, TIRAP, TLR2, TLR9

Gene list: PMC7357070 F3
Study: PMC7357070
